Organism: Homo sapiens
Source: Harmonizome dataset COMPARTMENTS Curated Protein Localization Evidence Scores
Set type: cellular component
Association: protein-cellular component associations by integrating evidence from manual literature curation
Measurement: association by literature curation

Genes (1267):
PRKAR2A, PRKAR2B, CALM2, CALM3, CALM1, DLGAP2, DLGAP5, PLA2G3, CCDC78, MAP10, MAP1S, CCP110, PCNA, PCNT, ANKS1B, NDEL1, DYNC1I1, DYNC1I2, SKA1, SKA3, SKA2, MPHOSPH9, ZW10, TNNT1, XRCC2,
CLMP, MMS19, FBF1, ABLIM1, ABLIM3, RAB6C, SPDL1, POC1A, POC1B, MARK4, MARK2, TUBA1C, TUBA1B, TUBA1A, CEP43, NUP62, SSX2IP, DCXR, SPAST, CEP128, CEP120, SDCCAG8, RIF1, NLGN4X, B9D2,
KRIT1, NDE1, DYNLT3, KIFC3, ROCK2, CAMSAP1, ARL3, ARL2, ARL6, DCTN2, DCTN3, DCTN1, DCTN6, DCTN4, DCTN5, KNTC1, AHI1, TBCCD1, MAP6, MAP4, PTPN23, DAAM1, MAPT, CDCA8, MAD2L2,
MAD2L1, DYNLL1, DYNLL2, TTC19, OBSL1, PCM1, MAD2L1P1, RMDN3, MTUS1, CEP112, DST, CCDC77, KIAA0753, KRT6C, PINX1, ALMS1, NEDD9, NEDD1, SKI, GEM, CHMP1A, ODF2, CNTLN, CIAO2B, TRIM55,
TRIM54, PARD3, CEP192, CBX3, CBX1, ERCC2, B9D1, CKAP2, CKAP5, BCL2L1, MEFV, SLAIN2, HNRNPK, ARL2BP, HOOK2, TMEM67, TPGS1, CYP2A6, CLTCL1, MPLKIP, CEP250, ACTC1, RAD51D, RPGRIP1L, CEP350,
TUBB, HDAC3, HDAC6, MAP3K11, SYNM, DNAH17, RGS14, ODF2L, MZT2A, MZT2B, DHX9, GTSE1, APC, CLIC4, SBDS, NSUN2, VIL1, ATAT1, DYNC1LI1, DYNC1LI2, PKD2, PRKACA, PRKACB, CSNK1A1, LRRC45,
CNTROB, LLGL1, LMNA, KRT3, KRT7, KRT5, KRT4, SPTBN5, SPTBN4, SPTBN2, NUP85, CABP1, HYLS1, RNF19A, NEK6, NEK7, NEK2, CCSAP, CCDC8, AURKA, AURKB, AURKC, KRT16, KRT14, KRT13,
KRT10, KRT18, HSPB1, ARFGEF2, KIF4A, DMTN, ACTR1B, ACTR1A, RAP1GAP2, LPXN, DISC1, INCENP, GPER1, ARHGEF2, MAEA, RAB8B, RAB8A, CEP76, CEP70, CEP72, CEP78, PAFAH1B1, STARD9, CSPP1, USP33,
PIN4, CCDC28B, GSK3B, RADIL, CEP170, CIAO1, PARP4, REEP2, TSKS, DLG1, RCC2, BIN2, CIB1, SVIL, C10orf90, ENKD1, CCNF, CDC25B, KIF18A, RAB28, SASS6, PGM5, CDC27, PPP1R12A, PXN,
CEP95, ZFYVE19, SCLT1, DNAH1, DNAH7, DNAH8, CKAP2L, RP2, DTNBP1, CDC14A, LANCL2, SCTR, DCAF12, WRN, KLHL21, KLHL22, POLB, PRC1, KIF14, KIF15, KIF11, PSEN2, PSEN1, MKS1, NEFL,
NEFH, CLASP2, CLASP1, NCS1, PRPF19, TRAF5, CEP44, CEP41, TPR, PSRC1, SRPRB, MASTL, LCK, FAM161A, ECPAS, NUMA1, IQCB1, BLOC1S2, DNAH2, CPAP, CENPF, CENPE, CENPV, MYO9B, MYO9A,
DCLRE1B, UPP2, SPAG5, CIMAP1D, GEN1, MYL7, FAM110C, MYLK, DNAH3, MAP2K2, LUZP6, MTCL1, RAC3, TUBG1, TUBG2, MYO1F, MYO1E, MYO1C, MYO1A, CEP57, CEP55, EVI5, TERF1, RASSF1, CHD3,
CHD4, DBN1, ZFYVE26, KRT76, KRT71, PTK2, FBLIM1, TPX2, ACTR3, ACTR2, RPGR, DYNC2H1, KIF2A, KIF2C, BRCA1, BRCA2, KIF24, KIF23, PLK1, PLK3, PLK2, PLK4, NES, PDE4DIP, LATS2,
LATS1, MAD1L1, TTLL5, TTLL6, HEPACAM2, SGO1, CSNK1D, MTA1, PPP2R3C, CEP97, TMEM214, TPM4, TPM3, CCT6A, CTDP1, FSCN1, TLK2, KIF20B, KIF20A, BUB1B, SNPH, HASPIN, KATNA1, KNSTRN, BIRC6,
BIRC5, HAUS8, HAUS6, HAUS7, HAUS4, HAUS5, HAUS2, HAUS3, HAUS1, CEP19, FBXO5, RITA1, CCDC85B, CORO1A, PIBF1, POC5, SIRT2, CC2D2A, OFD1, CCT8, CCT2, CCT3, CCT7, CCT4, CCT5,
CTNNB1, SNX4, CNN2, TUBB6, LRPPRC, MACF1, CEP152, CEP20, CDC42, CFAP20, SLC16A1, CACNA1C, NCOR1, ALS2, TUBB4B, NME7, SPICE1, CCDC61, UMOD, DYNC1H1, CCNB2, CCNB1, LIMA1, TCHP, KRT20,
SPACA9, CEP295, CEP290, TNKS, TNNT3, TNNT2, PKP4, TNNI2, TNNI3, MZT1, HOMER2, CROCC, KATNB1, ARPC1A, ANKRD26, CHAMP1, SNORA29, CEP68, CEP63, SACK1D, NPM1, NEK1, SERP1, USP20, JTB,
MYO3A, RACGAP1, MAPRE1, SEPTIN9, SEPTIN7, ECT2, SPOCK1, DTL, DNM2, DNM1L, PLEKHG6, IFT140, NDRG1, NTRK1, AKAP9, CETN3, CETN2, CETN1, CDK5RAP2, WRAP73, CEP104, TCP11L1, SELENOS, CDC16, MICAL1,
CLTC, FLG, ESPL1, CCIN, GNAI2, GNAI3, GNAI1, IFT20, AUNIP, CCDC14, CCDC15, TRIM63, KIZ, MAD2L1BP, VIM, BBS4, BBS7, MAK, NPHP4, RAB11FIP3, CLIP1, TBL1X, DRC4, ACTA1, SH3PXD2A,
CUL7, CUL3, ARHGAP6, ANXA11, PTP4A1, MIB1, CDK1, CDK2, CCDC92, STIL, TBL1XR1, BRSK2, PLEKHA7, ANLN, BCL10, FBXW11, MYH10, MYH13, SSNA1, MC1R, DDX11L8, MYO6, LRRCC1, TUBB2A, TUBB2B,
TOPBP1, C2CD3, KIAA0586, CEP131, CEP135, CHEK1, SEPTIN11, ZYX, ARPC3, ARPC2, ARPC5, HID1, DDX11, MPDZ, MYO18A, MYO18B, SMC3, ARL8B, ARL8A, CDC42BPA, CDC42BPB, IQGAP1, IQGAP2, TUBA4A, TBC1D7,
AMOT, DYNLRB1, PKHD1, SPATC1, UNC119, CCHCR1, CEP89, CEP83, CEP85, CYLC1, CYLC2, WDR62, SLC25A5, NEBL, SLC2A1, TBC1D30, TBC1D31, KRT82, KRT84, CEP164, CNP, RTTN, PEA15, TNNC1, TNNC2,
MYH2, MYH1, MYH6, MYH7, MYH8, MYH9, CEP85L, CAPN6, SEPTIN12, GRAMD2B, TUBGCP2, TUBGCP3, TUBGCP4, TUBGCP5, TUBGCP6, KIF13A, NCKIPSD, NIN, CEP162, CD2AP, CPEB4, AAAS, GSDMC, BBOF1, IFT88,
SORBS1, MAP1A, MAP1B, EPB41L2, NUP107, KRT31, XRCC4, SRCIN1, ACTN2, EZR, SPTA1, SIPA1L1, MEAF6, IFT43, DCX, RILPL1, RILPL2, CRHBP, FERMT3, KLC2, TSPYL2, DYNLT1, TNKS2, ZNF274, MAP2,
MAP7, MAPKAPK2, CHRNA3, PRPH, CAPZA2, CAPZA1, RGCC, MYADM, NIT2, MAPK1, HSCB, DDHD2, OGT, RIC8B, KIF3B, KIF3A, DIAPH1, SARM1, CHURC1, POLR3E, POLR3H, ADAM8, HOOK3, HSPA1B, HSPA1A,
KIF9, UBQLN4, GRIN1, TCEA2, PNN, RABGAP1, KRT2, KRT8, SPTBN1, TFAP2A, TTBK2, LMNB1, DES, NHERF1, KRT17, KRT15, KRT19, ZMYND10, FNIP2, TBCD, TBCC, CIMAP3, FGF13, VCAM1, NCAPG,
BCAS3, SYTL4, PLEKHH2, EVC, PSMA1, UBR4, DLG4, CAPZB, KIF18B, MKKS, TUBD1, VPS37A, CDC20, RP1, NUDT21, IFT57, KIF1B, CACNG8, LAS1L, NEFM, PXK, AXIN2, TOPORS, EYA2, CTAG2,
ELL2, PPP4R2, DZIP1, TLN1, STRN, FLOT1, APPBP2, EXOC7, CENPU, CDK5R1, RBM39, ABCA2, HARBI1, MYL6, MYL5, MYL2, MYL3, MYL1, MYL9, SPTB, GYS2, CPLANE2, DPYSL3, SYNDIG1, UXT,
MYO1B, SMAD4, TTC8, CAPG, DBNL, BFSP2, BFSP1, YIF1A, RAB3IP, PCGF5, PKN2, MYL6B, DZIP1L, TPM2, TPM1, TACC3, INA, TNFAIP3, ESPN, ARHGEF10, CYLD, MYOM1, CORO1B, MID2, MID1,
FLII, SNAP29, GRIA1, EML2, EML1, APEX1, NSMF, STAU1, DNALI1, CDC45, GFAP, TTN, PAX2, CACNG5, EPB41, BICDL1, LASP1, KPTN, MYBPC3, MDH1, CASP8, MAP7D3, PDLIM5, PKP1, SPMIP6,
RHOQ, FBXL7, BMF, NETO1, KEAP1, MYL11, NFE2L2, DNM3, ODAD1, MYCBP, NDRG2, TUBE1, DPF2, DNAI2, OR2A4, SNORA25, NARF, CDC6, WDR35, DYNC2I2, APC2, PPP1R42, FNTA, BBS2, RAB11FIP5,
CLIP2, GAS2, SH3PXD2B, CDK5, BRSK1, MYH11, MYH14, RANBP9, CAPRIN2, COP1, STK26, STK24, ID2, PALLD, SRGAP3, SRGAP2, MCM3, KIFAP3, DYNLRB2, AATF, MAGI2, HSPA6, TTK, KIF5B, NEURL1,
SLC1A4, CNIH2, ADD2, ADD1, KRT80, TSEN2, SEMA4C, MYH3, MYH4, CAPN2, TBCE, AK5, SPTAN1, ALDOB, NICN1, IFT81, SHANK2, GAS2L3, KRTAP26-1, KRT39, KRT32, KRT35, KRT34, KRT37, KRT36,
GPR142, IFT46, MAP1LC3B2, KRT33B, KRT33A, MYO19, MYH7B, EMD, MYO15A, IFFO1, KLC3, KLC4, NUDC, KIFC2, KIFC1, RUSC1, TPPP3, LRP4, STIM1, PTPN20, KRTAP17-1, KIF16B, RMDN2, RMDN1, MTUS2,
TEKT1, TEKT3, TEKT2, TEKT5, TEKT4, INO80, KIF3C, HOOK1, WDR47, KIF21A, JAKMIP1, TPGS2, KRT222, DYNC2LI1, KIF6, KIF7, KIF21B, KRT38, KRTAP20-3, KRTAP20-4, SYNC, DNAH14, DNAH10, DNAH12, TUBA8,
MYO3B, KRTAP19-2, KRTAP19-3, KRTAP19-1, KRTAP19-6, KRTAP19-7, KRTAP19-4, KRTAP19-5, KRTAP19-8, LRRC49, KRT9, KRTAP21-3, KRTAP21-2, KRTAP6-3, KRT12, KRTAP25-1, PBXIP1, KIF4B, ARPC4, TBCB, TBCA, MYBPH, KIF26A, KIF26B, LCP1,
TUBAL3, REEP3, REEP4, IFT38, INVS, KRTAP8-1, IFT54, KRT40, DNAH6, DNAH5, DNAH9, IFT52, KIF17, KIF12, KIF1A, KIF1C, AXIN1, KRTAP13-4, KRTAP13-1, KRTAP13-2, KRTAP13-3, GRM5, GRM1, KRTAP20-2, KRTAP20-1,
DNAH11, SPAG6, GABARAP, MYL4, IFT80, MYO1H, MYO1G, MYO1D, MYO16, MYO10, MID1IP1, RASSF3, RASSF5, KIF2B, KIF25, KIF27, KIF22, CRIPT, TTLL1, TTLL9, TTLL8, TRPV4, MYOM2, SNTB2, FSD1,
LDLRAP1, EML3, EML6, EML4, EML5, TUBB1, ASB14, RCSD1, IFT172, EHHADH, KATNAL1, KATNAL2, MYBPC2, MYBPC1, KRT28, KRT23, KRT26, KRT27, KRT24, KRT25, KRTAP21-1, PKP2, IFT74, ZNF207, KRTAP27-1,
RP1L1, MYO7B, STAU2, DNM1, SPAG17, DNAI1, FEZ1, MAP1LC3A, MAP1LC3C, MAP1LC3B, TUBA3C, TUBA3E, TUBA3D, FIGN, BBS5, KRTAP22-1, KRTAP22-2, NINL, KRTAP23-1, MYH15, NAV1, LZTS2, GABARAPL1, GABARAPL3, DVL1,
CEP57L1, KRTAP6-2, KRTAP6-1, KRTAP15-1, DNAL4, DYNLT2, PTK2B, TUBA4B, CARMIL1, DSTN, SHROOM3, SHROOM2, SHROOM1, KIF5A, KIF5C, LMNTD1, STMN1, SPRY2, CEP170B, FKBP4, KIF13B, MYO5C, MYO5B, MYO5A, COA8,
ITGA8, KRTAP2-3, KRTAP2-2, KRTAP2-1, PTCH1, PTPN12, KRTAP11-1, FHOD3, TTC28, IFT56, FKBP15, KRTAP1-1, KRTAP1-3, KRTAP1-4, KRTAP1-5, ADAM10, KRTAP29-1, ACTN4, KLHL17, KRTAP3-2, KRTAP3-3, KRTAP3-1, IGBP1, KRTAP10-7, KRTAP10-6,
KRTAP10-3, KRTAP10-2, KRTAP10-1, AIF1, SOS1, LYN, MYO15B, FERMT2, CARMIL2, IFFO2, NRP1, YWHAE, SCNN1A, EPHA4, NEIL2, SPEF2, LRP8, CHRNA7, FBXO45, P2RX2, P2RX4, P2RX6, SHARPIN, DSP, CAPZA3,
KRT6B, KRT6A, SYNPO, DAB1, DRD2, PROCR, TADA3, CAMK2B, DNM1P46, RB1, KNCN, ADORA1, FHL3, FLNA, YEATS2, HDAC4, APP, KRTAP24-1, KRTAP5-10, KRTAP5-11, MARCKS, KRT1, LMNB2, CHRFAM7A, ACTR10,
MYL12B, MYL12A, MAPK14, DYNLT4, SLF1, ACTB, CHRM1, JUP, KRTAP10-8, KRTAP10-5, KRTAP10-4, SLC8A3, CGN, BIN3, ARRB2, ARRB1, GRIK2, GRIK5, SSX2, MST1R, CAMK2N1, CALD1, KRTAP9-8, KRTAP9-9, KRTAP9-1,
KRTAP9-2, KRTAP9-3, KRTAP9-4, KRTAP9-6, KRTAP9-7, FLNB, SPIN1, RANBP10, PSTPIP1, KAT2B, KAT2A, GRM3, CTTN, KRTAP4-8, KRTAP4-1, KRTAP4-3, KRTAP4-2, KRTAP4-5, KRTAP4-4, KRTAP4-7, KRTAP4-6, KRTAP12-1, KRTAP12-3, KRTAP12-2, KRTAP12-4,
KRTAP5-4, KRTAP5-5, KRTAP5-6, KRTAP5-7, KRTAP5-1, KRTAP5-2, KRTAP5-3, KRTAP5-8, KRTAP16-1, DNHD1, TPPP, MAP2K5, IFT122, CAP1, GRIN2C, KRT75, KRT74, KRT77, KRT73, KRT72, KRT79, KRT78, CBY1, FERMT1, TSSK2,
RPS6KA1, RPS6KA2, EPS8, IRS1, EIF6, MNS1, KRTAP4-11, KRTAP4-12, FMN1, FMN2, MYD88, HSPH1, YWHAZ, SPECC1L, SS18, NME1, IFT25, NF2, MICALL2, VPS18, AKT1, ASPM, MAP7D2, MAP7D1, PDLIM7,
TNNI1, KRTAP10-9, HOMER3, WHRN, PPP1R9A, PPP1R9B, TXNDC9, SEPTIN14, VANGL2, COBL, ACTG1, MAP9, E4F1, NETO2, MAPRE3, MAPRE2, MED28, ENAH, SEPTIN8, SEPTIN5, SEPTIN6, SEPTIN1, SEPTIN3, SEPTIN2, MYO7A,
NUSAP1, CRYAB, CFL1, KRTAP10-12, KRTAP10-11, KRTAP10-10, GJA1, LURAP1, ATM, IFT27, IFT22, TFPT, MLPH, WASL, NUBP2, GAS7, FYN, PRKCZ, CGNL1, RANBP1, PLCB4, LZTS1, CASP14, SH2B2, WIPF1,
ITPR1, NDN, MAP6D1, SHROOM4, IFNGR1, TRIM32, SSX2B, STX1A, KRT81, KRT83, KRT85, KRT86, SEPTIN10, VPS16, USP2, TMOD4, TMOD3

Set: cytoskeletal part
Any constituent part of the cytoskeleton, a cellular scaffolding or skeleton that maintains cell shape, enables some cell motion (using structures such as flagella and cilia), and plays important roles in both intra-cellular transport (e.g. the movement of vesicles and organelles) and cellular division. Includes constituent parts of intermediate filaments, microfilaments, microtubules, and the microtrabecular lattice. (Gene Ontology, GO_0044430)
